Organism: Gallus gallus
Source: Gene Ontology annotations
Aspect: molecular function
Evidence codes: IBA biological aspect of ancestor; IEA electronic annotation

Genes annotated directly (7):
- GPX1: enables, IEA; IBA
- GPX2: enables, IEA; IBA
- GPX3: enables, IBA; IEA
- GPX4: enables, IBA; IEA
- GSTK1: enables, IEA; IBA
- LTC4S (leukotriene C4 synthase): enables, IBA
- MGST3: enables, IBA; IEA

Genes annotated directly: enables, IEA (8):
GPX8, CP, HEPH, MGST1, CLIC2, MGST2, PRDX6, GPX7

GO term: glutathione peroxidase activity
Catalysis of the reaction: 2 glutathione + H2O2 = oxidized glutathione + 2 H2O.
Identifier: GO:0004602
Parent terms: is a peroxidase activity
